NFYA
Homo sapiens, Harmonizome dataset Pathway Commons Protein-Protein Interactions

nuclear transcription factor Y, alpha. The protein encoded by this gene is one subunit of a trimeric complex, forming a highly conserved transcription factor that binds to CCAAT motifs in the promoter regions in a variety of genes. Subunit A associates with a tight dimer composed of the B and C subunits, resulting in a trimer that binds to DNA with high specificity and affinity. The sequence specific interactions of the complex are made by the A subunit, suggesting a role as the regulatory subunit. In addition, there is evidence of post-transcriptional regulation in this gene product, either by protein degradation or control of translation. Further regulation is represented by alternative splicing in the glutamine-rich activation domain, with clear tissue-specific preferences for the two isoforms. [provided by RefSeq, Jul 2008] (NCBI Entrez Gene Database, 4800)

Link: http://www.ncbi.nlm.nih.gov/gene/4800
Set type: interacting protein
Association: protein-protein associations from low-throughput or high-throughput protein-protein interaction data
Measurement: association by data aggregation

Genes (45):
- APP (amyloid beta precursor protein)
- APPBP2 (amyloid beta precursor protein binding protein 2)
- ATF2 (activating transcription factor 2)
- ATF6 (activating transcription factor 6)
- ATF6B (activating transcription factor 6 beta)
- BRCA1 (BRCA1 DNA repair associated)
- CCNA2 (cyclin A2)
- CDC25A (cell division cycle 25A)
- CDK2 (cyclin dependent kinase 2)
- CEBPA (CCAAT enhancer binding protein alpha)
- ELF1 (E74 like ETS transcription factor 1)
- EP300 (EP300 lysine acetyltransferase)
- HDAC1 (histone deacetylase 1)
- HMGA1 (high mobility group AT-hook 1)
- HNF4A (hepatocyte nuclear factor 4 alpha)
- JUN (Jun proto-oncogene, AP-1 transcription factor subunit)
- KAT2B (lysine acetyltransferase 2B)
- KPNB1 (karyopherin subunit beta 1)
- NFYB (nuclear transcription factor Y subunit beta)
- NFYC (nuclear transcription factor Y subunit gamma)
- NR5A1 (nuclear receptor subfamily 5 group A member 1)
- NRF1 (nuclear respiratory factor 1)
- PAPOLG (poly(A) polymerase gamma)
- PKM (pyruvate kinase M1/2)
- POU2F1 (POU class 2 homeobox 1)
- PWP1 (PWP1 homolog, endonuclein)
- RPS6KA6 (ribosomal protein S6 kinase A6)
- SP1 (Sp1 transcription factor)
- SPI1 (Spi-1 proto-oncogene)
- SREBF2 (sterol regulatory element binding transcription factor 2)
- SRF (serum response factor)
- SRSF1 (serine and arginine rich splicing factor 1)
- SUB1 (SUB1 regulator of transcription)
- TAF11 (TATA-box binding protein associated factor 11)
- TAF12 (TATA-box binding protein associated factor 12)
- TAF6 (TATA-box binding protein associated factor 6)
- TP53 (tumor protein p53)
- TP63 (tumor protein p63)
- UBC (ubiquitin C)
- UBE2I (ubiquitin conjugating enzyme E2 I)
- USF1 (upstream transcription factor 1)
- USF2 (upstream transcription factor 2, c-fos interacting)
- ZHX1 (zinc fingers and homeoboxes 1)
- ZHX2 (zinc fingers and homeoboxes 2)
- ZHX3 (zinc fingers and homeoboxes 3)
